Set: vrk3
Species: Homo sapiens
Database: Harmonizome dataset GeneRIF Biological Term Annotations
Description: vaccinia related kinase 3. This gene encodes a member of the vaccinia-related kinase (VRK) family of serine/threonine protein kinases. In both human and mouse, this gene has substitutions at several residues within the ATP binding motifs that in other kinases have been shown to be required for catalysis. In vitro assays indicate the protein lacks phosphorylation activity. The protein, however, likely retains its substrate binding capability. This gene is widely expressed in human tissues and its protein localizes to the nucleus. Alternative splicing results in multiple transcripts encoding different isoforms. [provided by RefSeq, Jul 2008] (NCBI Entrez Gene Database, 51231)
Set type: biological term
Association: gene-biological term associations from literature-supported statements describing functions of genes
Measurement: association by literature curation

Genes (3):
- VRK3 (VRK serine/threonine kinase 3)
- VRK2 (VRK serine/threonine kinase 2)
- VRK1 (VRK serine/threonine kinase 1)
